Organism: Homo sapiens
Source: Human Phenotype Ontology gene annotations

Genes with this phenotype in their diseases (10):
- EIF2AK4 (eukaryotic translation initiation factor 2 alpha kinase 4): Pulmonary capillary hemangiomatosis (ORPHA:199241)
- HLA-DPA1 (major histocompatibility complex, class II, DP alpha 1): Granulomatosis with polyangiitis (ORPHA:900, frequent)
- DOCK11 (dedicator of cytokinesis 11): autoinflammatory disease, multisystem, with immune dysregulation, X-linked (OMIM:301109, 1/11)
- HLA-DPB1 (major histocompatibility complex, class II, DP beta 1): Granulomatosis with polyangiitis (ORPHA:900, frequent)
- STING1 (stimulator of interferon response cGAMP interactor 1): STING-associated vasculopathy with onset in infancy (OMIM:615934, 1/6)
- PRTN3 (proteinase 3): Granulomatosis with polyangiitis (ORPHA:900, frequent)
- PTPN22 (protein tyrosine phosphatase non-receptor type 22): Granulomatosis with polyangiitis (ORPHA:900, frequent)
- SERPINA1 (serpin family A member 1): Alpha-1-antitrypsin deficiency (ORPHA:60, occasional)
- RFXANK (regulatory factor X associated ankyrin containing protein): MHC class II deficiency 2 (OMIM:620815, 2/16)
- CTLA4 (cytotoxic T-lymphocyte associated protein 4): Granulomatosis with polyangiitis (ORPHA:900, frequent)

Genes in whose patients this phenotype was looked for and not seen (3):
- MPV17 (mitochondrial inner membrane protein MPV17): mitochondrial DNA depletion syndrome 6 (hepatocerebral type) (OMIM:256810, 0/1)
- PTCRA (pre T cell antigen receptor alpha): immunodeficiency 126, susceptibility to (OMIM:620931, 0/9)
- TAP2 (transporter 2, ATP binding cassette subfamily B member): MHC CLASS I DEFICIENCY 2 (OMIM:620813, 0/1)

Phenotype: Cytoplasmic antineutrophil antibody positivity
The presence of autoantibodies in the serum that react against proteins predominantly expressed in cytoplasmic granules of neutrophils.
Identifier: HP:0032230
Synonyms: Anti-neutrophil cytoplasmic antibody positivity; C-ANCA antibodies; Cytoplasmic antineutrophil cytoplasmic antibodies
Parent terms: is a Antineutrophil antibody positivity
Child terms with annotated genes: Anti-proteinase 3 antibody positivity (5)
